regulation of ryanodine-sensitive calcium-release channel activity
Danio rerio, Gene Ontology annotations

Any process that modulates the activity of a ryanodine-sensitive calcium-release channel. The ryanodine-sensitive calcium-release channel catalyzes the transmembrane transfer of a calcium ion by a channel that opens when a ryanodine class ligand has been bound by the channel complex or one of its constituent parts.

Identifier: GO:0060314
Parent terms: is a regulation of transmembrane transporter activity; is a regulation of release of sequestered calcium ion into cytosol
Aspect: biological process
Evidence codes: IBA biological aspect of ancestor; IMP mutant phenotype

Genes annotated directly (1):
- selenon (selenoprotein N): involved in, IMP PMID:18713863; IBA
